# hypothalamus (part 9 of 9)

Organism: Mus musculus
Source: Alliance of Genome Resources curated wild-type expression
Aspect: anatomical structure
Further genes annotated only to more specific terms: 372

Genes expressed here, continued:
- Tlx3: (TS27, RNA in situ) PMID:15618518; (TS28, RNA in situ) PMID:16602821; 1 more
- Atp1a2: (TS28, RNA in situ) PMID:16602821; (TS22, RNA in situ) PMID:14681479
- Zwilch: (TS28, knock-in reporter) PMID:24194600
- Fbxo38: (TS28, RNA in situ) PMID:16602821; (TS23, RNA in situ) PMID:16602821
- Usp8: (TS20, immunohistochemistry) PMID:20633544; (TS22, immunohistochemistry) PMID:20633544; 1 more
- P3h4 (prolyl 3-hydroxylase family member 4 (non-enzymatic)): (TS22, RNA in situ) PMID:14681479
- Etf1: (TS23, RNA in situ) PMID:16602821; (TS28, RNA in situ) PMID:16602821
- Hnrnpdl: (TS23, RNA in situ) PMID:16602821; (TS28, RNA in situ) PMID:16602821; 2 more
- Ssbp3: (TS23, RNA in situ) PMID:16602821; (TS28, RNA in situ) PMID:16602821
- Dld: (TS22, RNA in situ) PMID:14681479
- Nudc: (TS22, RNA in situ) PMID:14681479
- Gucy1b1: (TS22, RNA in situ) PMID:14681479
- S1pr2: (TS23, RNA in situ) PMID:16602821; (TS28, RNA in situ) PMID:16602821
- Tbr1: (TS22, RNA in situ) PMID:14681479
- Cdh15: (TS23, RNA in situ) PMID:16602821; (TS28, RNA in situ) PMID:16602821
- Lypd6: (TS23, RNA in situ) PMID:16602821; (TS28, RNA in situ) PMID:16602821
- Dhx58: (TS28, RNA in situ) PMID:16602821; (TS23, RNA in situ) PMID:16602821
- Npr2: (TS22, RNA in situ) PMID:14681479
- Grm1: (TS28, RNA in situ) PMID:16602821; (TS22, RNA in situ) PMID:17953485; 2 more
- Neurod1: (TS20, immunohistochemistry) PMID:20633544; (TS27, RNA in situ) PMID:15618518; 5 more
- Sort1: (TS28, knock-in reporter) PMID:24194600; (TS28, RNA in situ) PMID:16602821; 1 more
- Mthfr: (TS28, RNA in situ) PMID:16602821; (TS23, RNA in situ) PMID:16602821; 1 more
- Gck: (TS22, RNA in situ) PMID:17626619; (TS22, RNA in situ) PMID:14681479
- Kcnj6: (TS22, RNA in situ) PMID:14681479; (TS22, RNA in situ) PMID:17953485
- Anapc15: (TS28, knock-in reporter) PMID:24194600
- Sdhb: (TS22, RNA in situ) PMID:14681479
- Pkd2: (TS28, RNA in situ) PMID:16602821; (TS23, RNA in situ) PMID:16602821
- Dab1: (TS22, RNA in situ) PMID:14681479; (TS23, RNA in situ) PMID:16602821; 1 more
- Hdac1: (TS28, RNA in situ) PMID:16602821; (TS23, RNA in situ) PMID:16602821
- Nat1: (TS28, knock-in reporter) PMID:24194600
- Ccl26: (TS28, knock-in reporter) PMID:24194600
- Mir335: (TS24, RNA in situ) PMID:30578296; (TS22, RNA in situ) PMID:30578296; 2 more
- Zdhhc24: (TS28, knock-in reporter) PMID:24194600
- Rbm5: (TS27, RNA in situ) PMID:16033648
- Rcor2: (TS28, RNA in situ) PMID:11578870; (TS28, RNA in situ) PMID:16602821; 1 more
- Esrra: (TS21, RNA in situ) PMID:9256346; (TS21, RNA in situ) PMID:15618518; 2 more
- Anxa5: (TS28, RNA in situ) PMID:16602821
- Ctdsp1: (TS28, knock-in reporter) PMID:24194600
- Ggt7: (TS22, RNA in situ) PMID:14681479
- Dhx57: (TS28, RNA in situ) PMID:16602821; (TS23, RNA in situ) PMID:16602821
- Hnrnpc: (TS27, RNA in situ) PMID:16033648
- Mtmr7 (myotubularin related protein 7): (TS28, RNA in situ) PMID:16602821; (TS23, RNA in situ) PMID:16602821; 1 more
- Itga8: (TS28, knock-in reporter) PMID:24194600
- Snx18: (TS28, knock-in reporter) PMID:24194600
- Syne1: (TS22, RNA in situ) PMID:14681479
- Pom121 (nuclear pore membrane protein 121): (TS28, knock-in reporter) PMID:24194600
- S1pr1 (sphingosine-1-phosphate receptor 1): (TS23, RNA in situ) PMID:16602821; (TS28, RNA in situ) PMID:16602821; 1 more
- Itga3 (integrin alpha 3): (TS22, RNA in situ) PMID:14681479; (TS23, RNA in situ) PMID:16602821; 1 more
- Dusp8: (TS28, RNA in situ) PMID:16602821; (TS23, RNA in situ) PMID:16602821
- Ptcd3: (TS28, knock-in reporter) PMID:24194600
- Rcan3: (TS28, RT-PCR) PMID:15870395; (TS26, RNA in situ) PMID:15870395
- Abcc4: (TS22, RNA in situ) PMID:14681479
- Rundc1: (TS23, RNA in situ) PMID:16602821; (TS28, RNA in situ) PMID:16602821
- Pip4k2b: (TS28, RNA in situ) PMID:15018809
- Fhl1: (TS22, RNA in situ) PMID:14681479
- Or1e21: (TS23, RNA in situ) PMID:16602821; (TS28, RNA in situ) PMID:16602821
- Pdk3: (TS22, RNA in situ) PMID:14681479
- Ip6k2: (TS22, RNA in situ) PMID:14681479
- Tial1: (TS23, RNA in situ) PMID:21267068; (TS27, RNA in situ) PMID:16033648
- Barhl2: (TS22, RNA in situ) PMID:14681479; (TS20, RNA in situ) PMID:21192082; 1 more
- Slc16a3: (TS28, RT-PCR) PMID:31202927; (TS23, RNA in situ) PMID:16602821; 2 more
- Sall2: (TS23, RNA in situ) PMID:16602821; (TS21, RNA in situ) PMID:15618518; 2 more
- Olig1: (TS28, RNA in situ) PMID:16602821; (TS27, RNA in situ) PMID:15618518; 3 more
- Rfx3: (TS27, RNA in situ) PMID:15618518; (TS21, RNA in situ) PMID:15618518; 2 more
- Rbm39: (TS23, RNA in situ) PMID:16602821; (TS27, RNA in situ) PMID:16033648; 1 more
- E2f3: (TS22, RNA in situ) PMID:14681479
- Dyrk1a: (TS28, RNA in situ) PMID:16602821; (TS23, RNA in situ) PMID:16602821
- Foxk1: (TS27, RNA in situ) PMID:15618518; (TS23, RNA in situ) PMID:16602821; 1 more
- Cmpk2: (TS28, knock-in reporter) PMID:24194600
- Myo1b: (TS23, RNA in situ) PMID:16602821; (TS28, RNA in situ) PMID:16602821
- Cdr2: (TS28, RNA in situ) PMID:16602821; (TS23, RNA in situ) PMID:16602821
- Thnsl1: (TS28, RNA in situ) PMID:16602821; (TS23, RNA in situ) PMID:16602821
- Cacna1b: (TS28, knock-in reporter) PMID:24194600
- Lsm7: (TS27, RNA in situ) PMID:16033648
- H1f10: (TS23, immunohistochemistry) PMID:28766996; (TS28, knock-in reporter) PMID:24194600; 1 more
- Hmg20b: (TS21, RNA in situ) PMID:15618518
- Cadps2: (TS24, immunohistochemistry) PMID:16506193
- Adsl: (TS23, RNA in situ) PMID:16602821; (TS28, RNA in situ) PMID:16602821
- Noc2l (NOC2 like nucleolar associated transcriptional repressor): (TS28, RT-PCR) PMID:16322561
- Gp1bb: (TS23, RNA in situ) PMID:16602821; (TS28, RNA in situ) PMID:16602821
- Ctnnbip1: (TS23, RNA in situ) PMID:21267068; (TS28, knock-in reporter) PMID:24194600
- Itih3: (TS28, RT-PCR) PMID:15870395
- Invs (inversin): (TS23, RNA in situ) PMID:21267068
- Tead2: (TS21, RNA in situ) PMID:15618518
- Atp6v0c: (TS28, RNA in situ) PMID:16602821; (TS23, RNA in situ) PMID:16602821; 1 more
- Rfx1: (TS21, RNA in situ) PMID:15618518; (TS27, RNA in situ) PMID:15618518
- Cyb5d2 (cytochrome b5 domain containing 2): (TS28, knock-in reporter) PMID:24194600
- Pdzd8: (TS28, knock-in reporter) PMID:24194600
- Hand1: (TS22, RNA in situ) PMID:14681479
- Rgs8: (TS28, RNA in situ) PMID:16602821; (TS23, RNA in situ) PMID:16602821
- Creld2: (TS28, knock-in reporter) PMID:24194600
- Zscan22: (TS23, RNA in situ) PMID:16602821; (TS28, RNA in situ) PMID:16602821
- Csl: (TS22, RNA in situ) PMID:14681479
- Zfp326: (TS21, RNA in situ) PMID:15618518
- Grik5: (TS28, knock-in reporter)
- Mettl2: (TS28, RNA in situ) PMID:16602821; (TS23, RNA in situ) PMID:16602821
- Map3k12: (TS22, RNA in situ) PMID:14681479
- Slc38a1: (TS23, RNA in situ) PMID:21267068
- Jag1: (TS23, RNA in situ) PMID:16602821; (TS28, RNA in situ) PMID:16602821
- Fzd2: (TS23, RNA in situ) PMID:21267068; (TS22, RNA in situ) PMID:14681479; 1 more
- Ppargc1a (peroxisome proliferative activated receptor, gamma, coactivator 1 alpha): (TS27, RNA in situ) PMID:16033648
- Dhx16: (TS28, knock-in reporter) PMID:24194600
- Pfkfb4: (TS28, RNA in situ) PMID:16602821; (TS22, RNA in situ) PMID:14681479; 1 more
- Fto: (TS28, RNA in situ) PMID:18256137; (TS28, RT-PCR) PMID:18256137
- Mad2l1: (TS21, RNA in situ) PMID:15618518
- Dpf3: (TS27, RNA in situ) PMID:15618518; (TS23, RNA in situ) PMID:16602821; 2 more
- Ralgapb: (TS23, RNA in situ) PMID:16602821; (TS28, RNA in situ) PMID:16602821
- Cdk5rap2: (TS28, RNA in situ) PMID:16602821; (TS23, RNA in situ) PMID:16602821
- Clu: (TS23, RNA in situ) PMID:16602821; (TS28, RNA in situ) PMID:16602821; 2 more
- Slc45a4: (TS23, RNA in situ) PMID:16602821; (TS28, RNA in situ) PMID:16602821
- Srsf4: (TS27, RNA in situ) PMID:16033648
- Cox5a (cytochrome c oxidase subunit 5A): (TS22, RNA in situ) PMID:14681479
- Mob2: (TS28, knock-in reporter) PMID:24194600
- Scg2 (secretogranin II): (TS22, RNA in situ) PMID:14681479; (TS28, RNA in situ) PMID:16602821; 2 more
- Mrpl18: (TS28, knock-in reporter) PMID:24194600
- Sobp: (TS28, RNA in situ) PMID:21035105
- Unc45a: (TS28, knock-in reporter) PMID:24194600
- Ints10: (TS28, knock-in reporter) PMID:24194600
- Aph1a: (TS28, knock-in reporter) PMID:24194600; (TS23, RNA in situ) PMID:16602821; 1 more
- Dixdc1: (TS22, RNA in situ) PMID:16378754
- Zbtb18: (TS28, RNA in situ) PMID:16602821; (TS21, RNA in situ) PMID:15618518; 3 more
- Adh5: (TS28, knock-in reporter) PMID:24194600
- Celf5: (TS27, RNA in situ) PMID:16033648
- Clvs1 (clavesin 1): (TS28, knock-in reporter) PMID:24194600
- Inpp4b: (TS22, RNA in situ) PMID:14681479
- Rab5b: (TS28, RNA in situ) PMID:16602821; (TS23, RNA in situ) PMID:16602821
- Colgalt2: (TS28, RNA in situ) PMID:16602821; (TS23, RNA in situ) PMID:16602821
- Sdha: (TS28, knock-in reporter) PMID:24194600; (TS22, RNA in situ) PMID:14681479
- Galnt9: (TS22, RNA in situ) PMID:14681479
- Rad21l: (TS28, knock-in reporter) PMID:24194600
- Top2a: (TS22, RNA in situ) PMID:14681479
- Tmed3: (TS28, knock-in reporter) PMID:24194600
- Metrnl: (TS23, RNA in situ) PMID:16602821; (TS28, RNA in situ) PMID:16602821
- Pak6: (TS28, RNA in situ) PMID:16602821; (TS23, RNA in situ) PMID:16602821
- Nenf: (TS28, RNA in situ) PMID:15605373
- Foxm1 (forkhead box M1): (TS21, RNA in situ) PMID:15618518; (TS28, RNA in situ) PMID:16602821; 2 more
- Fitm2: (TS28, knock-in reporter) PMID:24194600
- Stat5a: (TS23, RNA in situ) PMID:16602821; (TS21, RNA in situ) PMID:15618518; 2 more
- Edf1: (TS28, RNA in situ) PMID:16602821; (TS23, RNA in situ) PMID:16602821
- Pcbp3: (TS22, RNA in situ) PMID:14681479; (TS27, RNA in situ) PMID:16033648
- Gli1: (TS28, RNA in situ) PMID:16602821
- Arpp21: (TS23, RNA in situ) PMID:16602821; (TS28, RNA in situ) PMID:16602821
- Cdk17: (TS28, RNA in situ) PMID:16602821; (TS23, RNA in situ) PMID:16602821
- B3gnt2: (TS22, RNA in situ) PMID:14681479
- Slc46a3: (TS28, knock-in reporter) PMID:24194600
- Nek10: (TS28, knock-in reporter) PMID:24194600
- Stk25: (TS22, RNA in situ) PMID:14681479
- Kdm1b: (TS22, RNA in situ) PMID:14681479
- Sema3f: (TS23, RNA in situ) PMID:18617019; (TS20, RNA in situ) PMID:18617019; 4 more
- Borcs8: (TS28, knock-in reporter) PMID:24194600
- Tcf12: (TS21, RNA in situ) PMID:15618518; (TS22, RNA in situ) PMID:14681479; 1 more
- Cdh5: (TS22, RNA in situ) PMID:14681479; (TS23, RNA in situ) PMID:16602821
- Hsd3b1: (TS22, RNA in situ) PMID:14681479
- Tmem131l: (TS22, RNA in situ) PMID:17953485; (TS22, RNA in situ) PMID:14681479
- Pten: (TS23, RNA in situ) PMID:16602821; (TS28, RNA in situ) PMID:16602821
- Rbm10: (TS27, RNA in situ) PMID:16033648
- Ccrl2: (TS23, RNA in situ) PMID:16602821; (TS28, RNA in situ) PMID:16602821
- Prom2: (TS28, knock-in reporter) PMID:24194600
- Efnb1: (TS20, immunohistochemistry) PMID:11306625; (TS28, RNA in situ) PMID:16602821; 2 more
- Ocln: (TS22, RNA in situ) PMID:14681479
- Akap11: (TS28, knock-in reporter) PMID:24194600
- Kdm4b: (TS21, RNA in situ) PMID:15618518
- 4930563E22Rik (RIKEN cDNA 4930563E22 gene): (TS28, knock-in reporter) PMID:24194600
- Oxt: (TS24, RNA in situ) PMID:9678638; (TS28, immunohistochemistry) PMID:10195900; 3 more
- Kpna2: (TS22, RNA in situ) PMID:14681479
- Fgf9: (TS28, knock-in reporter) PMID:24194600
- Gkap1: (TS28, knock-in reporter) PMID:24194600
- Mir541: (TS27, RNA in situ) PMID:30578296; (TS20, RNA in situ) PMID:30578296
- Rxrb: (TS27, RNA in situ) PMID:15618518
- Olfm1: (TS23, RNA in situ) PMID:16602821; (TS28, RNA in situ) PMID:16602821
- Acad8: (TS22, RNA in situ) PMID:14681479
- Rbfox3: (TS28, immunohistochemistry) PMID:22860215; (TS25, RT-PCR) PMID:39924964; 5 more
- Tmem161b: (TS28, knock-in reporter) PMID:24194600
- Bmpr1a: (TS23, RNA in situ) PMID:16602821; (TS22, RNA in situ) PMID:14681479; 1 more
- Arf1: (TS28, knock-in reporter) PMID:24194600; (TS28, western) PMID:38227057
- Hoxa7: (TS27, RNA in situ) PMID:15618518
- Sncg: (TS28, RT-PCR) PMID:18424589; (TS28, RNA in situ) PMID:16602821; 1 more
- Mrps17: (TS27, RNA in situ) PMID:15618518; (TS21, RNA in situ) PMID:15618518
- Siah1b: (TS22, RNA in situ) PMID:14681479
- Wars1: (TS28, RNA in situ) PMID:16602821; (TS23, RNA in situ) PMID:16602821
- Twf1: (TS22, RNA in situ) PMID:14681479
- Cr1l: (TS28, knock-in reporter) PMID:24194600
- Cdh11: (TS20, RNA in situ) PMID:8853994; (TS28, RNA in situ) PMID:16602821; 2 more
- Mthfd2: (TS22, RNA in situ) PMID:14681479; (TS28, knock-in reporter) PMID:24194600
- Tm9sf2: (TS28, western) PMID:38719197
- Gpx6: (TS22, RNA in situ) PMID:14681479
- Mast3: (TS28, knock-in reporter) PMID:24194600
- Gsk3a: (TS28, RNA in situ) PMID:16602821; (TS23, RNA in situ) PMID:16602821
- Tafa1: (TS28, knock-in reporter) PMID:24194600; (TS28, RT-PCR) PMID:32123192; 1 more
- Arid1a: (TS21, RNA in situ) PMID:15618518; (TS22, RNA in situ) PMID:14681479
- Prkag2: (TS22, RNA in situ) PMID:14681479
- Pax2: (TS21, immunohistochemistry) PMID:18700968; (TS21, RNA in situ) PMID:15618518; 3 more
- Hsd17b10: (TS22, RNA in situ) PMID:14681479
- Mir9-2hg: (TS22, RNA in situ) PMID:14681479
- Tmpo: (TS22, RNA in situ) PMID:14681479
- Zfp788: (TS22, RNA in situ) PMID:14681479
- Dnajc30: (TS28, knock-in reporter) PMID:24194600
- Acvr1b: (TS23, RNA in situ) PMID:16602821; (TS28, RNA in situ) PMID:16602821; 1 more
- Lrrtm1: (TS23, RNA in situ) PMID:16602821; (TS28, RNA in situ) PMID:16602821
- Btrc (beta-transducin repeat containing protein): (TS23, RNA in situ) PMID:21267068; (TS28, knock-in reporter) PMID:24194600
- Gstm5: (TS22, RNA in situ) PMID:14681479
- Nfkbie: (TS27, RNA in situ) PMID:15618518
- Osr1: (TS27, RNA in situ) PMID:15618518
- Fstl1: (TS28, RNA in situ) PMID:19595790; (TS20, RNA in situ) PMID:19595790; 1 more
- Gemin2: (TS23, RNA in situ) PMID:16602821; (TS28, RNA in situ) PMID:16602821
- Ptchd1: (TS26, RT-PCR) PMID:28416808; (TS28, RT-PCR) PMID:28416808
- Chmp3: (TS28, knock-in reporter) PMID:24194600
- Scrn1: (TS28, RNA in situ) PMID:16602821; (TS23, RNA in situ) PMID:16602821
- Mars2: (TS28, knock-in reporter) PMID:24194600
- Kdm4a: (TS21, RNA in situ) PMID:15618518
- Bambi: (TS22, RNA in situ) PMID:14681479
- Elmod2: (TS28, knock-in reporter) PMID:24194600
- Calm2: (TS22, RNA in situ) PMID:14681479
- Ndufa13: (TS28, RNA in situ) PMID:16602821; (TS23, RNA in situ) PMID:16602821; 1 more
- A230006K03Rik: (TS28, RT-PCR) PMID:16404148
- Nlgn3: (TS28, RNA in situ) PMID:16602821; (TS23, RNA in situ) PMID:16602821
- Meis3: (TS28, knock-in reporter) PMID:24194600; (TS21, RNA in situ) PMID:15618518
- Mobp: (TS23, RNA in situ) PMID:16602821; (TS28, RNA in situ) PMID:16602821
- Phactr3: (TS28, northern) PMID:16974080
- Tube1 (tubulin, epsilon 1): (TS28, RNA in situ) PMID:16602821; (TS23, RNA in situ) PMID:16602821
- Rnf19a: (TS27, RNA in situ) PMID:15618518
- Pole3: (TS21, RNA in situ) PMID:15618518; (TS27, RNA in situ) PMID:15618518
- Rbfox1: (TS28, RNA in situ) PMID:21346316; (TS28, northern) PMID:11471052; 4 more
- Fbxo11: (TS28, knock-in reporter) PMID:24194600
- Igsf11: (TS28, knock-in reporter) PMID:24194600
- Agpat3: (TS22, RNA in situ) PMID:14681479
- 4833439L19Rik: (TS23, RNA in situ) PMID:16602821; (TS28, RNA in situ) PMID:16602821
- Kcnj15: (TS22, RNA in situ) PMID:14681479
- Rims4 (regulating synaptic membrane exocytosis 4): (TS23, RNA in situ) PMID:16602821; (TS28, RNA in situ) PMID:16602821
- Strn3: (TS28, knock-in reporter) PMID:24194600
- Lin28b: (TS28, knock-in reporter) PMID:24194600
- Aldoa: (TS22, RNA in situ) PMID:14681479; (TS28, knock-in reporter) PMID:24194600
- Rxfp3: (TS28, RNA in situ) PMID:15351514; (TS20, RNA in situ) PMID:15351514
- Pak3: (TS28, northern) PMID:10352232
- Wasf1: (TS28, RT-PCR) PMID:12716942; (TS28, RNA in situ) PMID:16723544
- Cd200: (TS28, RNA in situ) PMID:16602821; (TS23, RNA in situ) PMID:16602821
- Olig2: (TS27, RNA in situ) PMID:15618518; (TS20, RNA in situ) PMID:11493571; 5 more
- Srsf11: (TS27, RNA in situ) PMID:16033648; (TS28, knock-in reporter) PMID:24194600
- Kcnh5: (TS28, knock-in reporter); (TS28, RNA in situ) PMID:16602821; 1 more
- Gfod1 (glucose-fructose oxidoreductase domain containing 1): (TS28, knock-in reporter) PMID:24194600
- Sirt4: (TS28, knock-in reporter) PMID:24194600
- Toe1: (TS28, knock-in reporter) PMID:24194600
- Dusp22 (dual specificity phosphatase 22): (TS22, RNA in situ) PMID:14681479
- Prkaca: (TS22, RNA in situ) PMID:14681479
- B3galnt1: (TS22, RNA in situ) PMID:14681479
- Il31ra: (TS28, knock-in reporter) PMID:24194600
- Tlr5: (TS27, RNA in situ) PMID:16033648
- Sema4d: (TS28, knock-in reporter) PMID:24194600; (TS28, RNA in situ) PMID:16602821; 1 more
- Tfeb: (TS28, knock-in reporter) PMID:24194600
- Abcd3: (TS22, RNA in situ) PMID:14681479
- Apoe: (TS28, RNA in situ) PMID:16602821; (TS23, RNA in situ) PMID:16602821
- Zcchc14 (zinc finger, CCHC domain containing 14): (TS21, RNA in situ) PMID:15618518
- Evl: (TS23, RNA in situ) PMID:16602821; (TS28, RNA in situ) PMID:16602821
- Nkain4: (TS28, RNA in situ) PMID:16602821; (TS23, RNA in situ) PMID:16602821; 1 more
- Pik3c2b (phosphatidylinositol-4-phosphate 3-kinase catalytic subunit type 2 beta): (TS22, RNA in situ) PMID:14681479
- Epb41: (TS28, RNA in situ) PMID:16602821; (TS23, RNA in situ) PMID:16602821
- Jam3: (TS28, knock-in reporter) PMID:24194600
- B3galt2: (TS28, knock-in reporter)
- Nrxn1: (TS28, knock-in reporter) PMID:24194600; (TS28, immunohistochemistry) PMID:19926856
- Foxo1: (TS23, RNA in situ) PMID:16602821; (TS21, RNA in situ) PMID:15618518; 3 more
- Fos: (TS27, RNA in situ) PMID:15618518
- Dbr1: (TS28, knock-in reporter) PMID:24194600
- Cfh: (TS28, RNA in situ) PMID:16602821; (TS23, RNA in situ) PMID:16602821
- Commd9: (TS28, knock-in reporter) PMID:24194600
- Farp1: (TS23, RNA in situ) PMID:16602821; (TS28, RNA in situ) PMID:16602821
- Slc39a12: (TS22, RNA in situ) PMID:14681479
- Elavl3: (TS27, RNA in situ) PMID:16033648; (TS23, RNA in situ) PMID:16602821; 1 more
- Abtb2: (TS21, RNA in situ) PMID:15618518
- Sox10: (TS27, RNA in situ) PMID:15618518; (TS20, RNA in situ) PMID:11493571; 2 more
- Peg3: (TS27, RNA in situ) PMID:15618518; (TS27, RNA in situ) PMID:8563758; 6 more
- Gcat (glycine C-acetyltransferase (2-amino-3-ketobutyrate-coenzyme A ligase)): (TS22, RNA in situ) PMID:14681479
- Ctsl: (TS28, RNA in situ) PMID:16602821; (TS23, RNA in situ) PMID:16602821
- Icam2: (TS28, RNA in situ) PMID:16602821; (TS23, RNA in situ) PMID:16602821
- Lsm4: (TS27, RNA in situ) PMID:16033648
- Naxe (NAD(P)HX epimerase): (TS28, knock-in reporter) PMID:24194600; (TS28, RNA in situ) PMID:16602821; 1 more
- Lrrc4: (TS28, RNA in situ) PMID:16602821; (TS23, RNA in situ) PMID:16602821
- Gabarapl2: (TS28, knock-in reporter) PMID:24194600
- Cpt1c: (TS28, RNA in situ) PMID:16602821; (TS22, RNA in situ) PMID:14681479; 1 more
- Casr: (TS23, RNA in situ) PMID:16602821; (TS28, RNA in situ) PMID:16602821
- Zfp420: (TS28, knock-in reporter) PMID:24194600
- Gpt: (TS22, RNA in situ) PMID:14681479
- Nudt13: (TS28, knock-in reporter) PMID:24194600
- Cdkn2d: (TS28, RNA in situ) PMID:16602821; (TS23, RNA in situ) PMID:16602821
- Zwint (ZW10 interactor): (TS28, RNA in situ) PMID:16602821; (TS23, RNA in situ) PMID:16602821
- Crkl: (TS23, RNA in situ) PMID:16602821; (TS28, RNA in situ) PMID:16602821
- Hnrnpd: (TS28, RNA in situ) PMID:16602821; (TS23, RNA in situ) PMID:16602821
- Mrpl58: (TS28, knock-in reporter) PMID:24194600; (TS28, RNA in situ) PMID:16602821; 1 more
- Foxd2: (TS22, RNA in situ) PMID:14681479; (TS21, RNA in situ) PMID:9510020
- Sgo2a: (TS22, RNA in situ) PMID:14681479
- Hgsnat: (TS28, RNA in situ) PMID:16602821; (TS23, RNA in situ) PMID:16602821
- Ngef: (TS28, RNA in situ) PMID:12799088
- Birc5: (TS22, RNA in situ) PMID:14681479
- Col1a2: (TS28, knock-in reporter) PMID:24194600
- Hace1: (TS23, RNA in situ) PMID:16602821; (TS28, RNA in situ) PMID:16602821
- C1qtnf2: (TS28, knock-in reporter) PMID:24194600
- Gata2: (TS22, RNA in situ) PMID:14681479; (TS27, RNA in situ) PMID:15618518
- Frrs1l: (TS28, knock-in reporter) PMID:24194600
- Smoc2: (TS28, knock-in reporter) PMID:24194600
- Acvr2a: (TS28, RNA in situ) PMID:16602821; (TS23, RNA in situ) PMID:16602821
- Btg1: (TS23, RNA in situ) PMID:16602821; (TS28, RNA in situ) PMID:16602821
- Coq2: (TS28, knock-in reporter) PMID:24194600
- Pde7b (phosphodiesterase 7B): (TS28, RNA in situ) PMID:16602821; (TS23, RNA in situ) PMID:16602821
- Apoc2: (TS28, RNA in situ) PMID:16602821; (TS23, RNA in situ) PMID:16602821
- Ak4: (TS22, RNA in situ) PMID:14681479; (TS28, RNA in situ) PMID:16602821; 1 more
- Rpgrip1l: (TS28, RT-PCR) PMID:18256137
- Rbpms: (TS27, RNA in situ) PMID:16033648
- Snrnp35: (TS27, RNA in situ) PMID:16033648
- Cntn2: (TS23, immunohistochemistry) PMID:8089271; (TS21, immunohistochemistry) PMID:8089271; 3 more
- Itsn2: (TS23, RNA in situ) PMID:16602821; (TS28, RNA in situ) PMID:16602821
- Gstt1: (TS22, RNA in situ) PMID:14681479
- Ccl17: (TS23, RNA in situ) PMID:16602821; (TS28, RNA in situ) PMID:16602821
- Eaf1: (TS28, knock-in reporter) PMID:24194600
- Zfp830: (TS28, knock-in reporter) PMID:24194600
- Got1: (TS22, RNA in situ) PMID:14681479; (TS28, knock-in reporter) PMID:24194600
- Taf15: (TS28, western) PMID:28453628; (TS27, RNA in situ) PMID:16033648
- Rbp1: (TS23, RNA in situ) PMID:16602821; (TS28, RNA in situ) PMID:16602821
- Sema3a: (TS24, RNA in situ) PMID:9204478; (TS28, RNA in situ) PMID:16602821; 2 more
- Csk: (TS28, knock-in reporter) PMID:24194600
- Smarcb1: (TS21, RNA in situ) PMID:15618518
- Cpsf4l: (TS23, RNA in situ) PMID:16602821; (TS28, RNA in situ) PMID:16602821
- Ptn: (TS28, RNA in situ) PMID:16602821; (TS23, RNA in situ) PMID:16602821
- Dpf1: (TS28, knock-in reporter) PMID:24194600; (TS23, RNA in situ) PMID:16602821; 3 more
- Igf1: (TS22, RNA in situ) PMID:14681479; (TS23, RNA in situ) PMID:16602821; 1 more
- Flrt3: (TS28, RNA in situ) PMID:23643382
- Sstr1: (TS23, RNA in situ) PMID:16602821; (TS28, knock-in reporter); 1 more
- Unc5a: (TS24, RNA in situ) PMID:23457482
- Eif3a (eukaryotic translation initiation factor 3, subunit A): (TS28, RNA in situ) PMID:16602821; (TS23, RNA in situ) PMID:16602821
- Cd86: (TS23, RNA in situ) PMID:16602821; (TS28, RNA in situ) PMID:16602821
- Taf6 (TATA-box binding protein associated factor 6): (TS28, knock-in reporter) PMID:24194600
- Btbd8: (TS23, RNA in situ) PMID:16602821; (TS28, RNA in situ) PMID:16602821
- Fgf14: (TS22, RNA in situ) PMID:14681479; (TS22, RNA in situ) PMID:16123981; 2 more
- Epb41l1: (TS28, knock-in reporter) PMID:24194600
- Csnk1g1: (TS23, RNA in situ) PMID:16602821; (TS28, RNA in situ) PMID:16602821
- Ndrg2: (TS21, RNA in situ) PMID:15618518; (TS22, RNA in situ) PMID:14681479; 1 more
- Enah: (TS23, RNA in situ) PMID:16602821; (TS28, RNA in situ) PMID:16602821
- Ccn1: (TS22, RNA in situ) PMID:14681479
- Brap: (TS28, RNA in situ) PMID:16602821; (TS23, RNA in situ) PMID:16602821
- Rab18: (TS23, RNA in situ) PMID:16602821; (TS28, RNA in situ) PMID:16602821
- Cldn5: (TS23, RNA in situ) PMID:16602821; (TS28, RNA in situ) PMID:16602821
- Runx3: (TS21, RNA in situ) PMID:15618518
- Sfn: (TS22, RNA in situ) PMID:14681479
- Grm8: (TS28, RNA in situ) PMID:16602821; (TS23, RNA in situ) PMID:16602821; 1 more
- Mir7b: (TS24, RNA in situ) PMID:30578296; (TS21, RNA in situ) PMID:30578296; 1 more
- Tdrd12: (TS27, RNA in situ) PMID:16033648
- Th: (TS23, immunohistochemistry) PMID:15649943; (TS23, RNA in situ) PMID:16602821; 4 more
- Tpgs2: (TS28, knock-in reporter) PMID:24194600
- Bltp1: (TS28, knock-in reporter) PMID:24194600
- Nedd8: (TS28, RNA in situ) PMID:16602821; (TS23, RNA in situ) PMID:16602821
- Tex19.1: (TS23, RNA in situ) PMID:21267068
- Usp22 (ubiquitin specific peptidase 22): (TS28, knock-in reporter) PMID:24194600
- Artn: (TS28, RNA in situ) PMID:16602821; (TS23, RNA in situ) PMID:16602821
- Epha4: (TS23, immunohistochemistry) PMID:14516691; (TS23, RNA in situ) PMID:16602821; 6 more
- Tenm1: (TS22, RNA in situ) PMID:14681479
- Rapsn: (TS23, RNA in situ) PMID:16602821; (TS28, RNA in situ) PMID:16602821
- Pip4k2c: (TS28, knock-in reporter) PMID:24194600; (TS28, RNA in situ) PMID:15018809
- Epha3 (Eph receptor A3): (TS22, RNA in situ) PMID:14681479; (TS23, RNA in situ) PMID:16602821; 1 more
- Trp53bp2: (TS22, RNA in situ) PMID:14681479
- Atp1b3: (TS28, RNA in situ) PMID:16602821
- Gbx1: (TS28, knock-in reporter) PMID:24194600
- Abcc5: (TS22, RNA in situ) PMID:14681479
- Mndal: (TS23, RNA in situ) PMID:16602821; (TS28, RNA in situ) PMID:16602821
- Rnf25 (ring finger protein 25): (TS28, knock-in reporter) PMID:24194600
- Csrnp3 (cysteine-serine-rich nuclear protein 3): (TS28, RT-PCR) PMID:17433858
- Vdac2 (voltage-dependent anion channel 2): (TS22, RNA in situ) PMID:14681479
- Syne2: (TS22, RNA in situ) PMID:14681479
- Trpv5: (TS28, RNA in situ) PMID:16602821; (TS23, RNA in situ) PMID:16602821
- Prokr2: (TS28, RT-PCR) PMID:16537498
- Gcm2: (TS23, RNA in situ) PMID:16602821; (TS28, RNA in situ) PMID:16602821
- Ap1ar: (TS28, knock-in reporter) PMID:24194600
- Pbx3: (TS28, knock-in reporter) PMID:24194600; (TS26, RNA in situ) PMID:21525287; 3 more
- Arx: (TS28, immunohistochemistry) PMID:14992814; (TS25, RT-PCR) PMID:39924964; 8 more
- Camk2b: (TS28, RNA in situ) PMID:16602821; (TS23, RNA in situ) PMID:16602821
- Tbx4: (TS27, RNA in situ) PMID:15618518
- Cdk14: (TS22, RNA in situ) PMID:14681479
- Tyw1: (TS28, knock-in reporter) PMID:24194600
- Pde1c: (TS23, RNA in situ) PMID:16602821; (TS28, RNA in situ) PMID:16602821; 2 more
- Tnip1: (TS28, knock-in reporter) PMID:24194600
- Tmem176b: (TS22, RNA in situ) PMID:14681479
- Rgs9: (TS23, RNA in situ) PMID:16602821; (TS28, RNA in situ) PMID:16602821
- Trib2: (TS28, knock-in reporter) PMID:24194600; (TS28, RNA in situ) PMID:16602821; 2 more
- Gna13: (TS28, knock-in reporter) PMID:24194600; (TS23, RNA in situ) PMID:16602821; 1 more
- Pabpc1: (TS27, RNA in situ) PMID:16033648
- AB041806: (TS23, RNA in situ) PMID:16602821; (TS28, RNA in situ) PMID:16602821
- Sesn2: (TS28, RNA in situ) PMID:16602821; (TS23, RNA in situ) PMID:16602821
- Raly: (TS27, RNA in situ) PMID:16033648
- Kcnb1: (TS28, knock-in reporter) PMID:24194600
- Ascl1: (TS21, immunohistochemistry) PMID:16957084; (TS20, immunohistochemistry) PMID:16957084; 7 more
- Bin1: (TS28, RNA in situ) PMID:16602821; (TS23, RNA in situ) PMID:16602821
- Macf1: (TS27, RNA in situ) PMID:15618518; (TS28, RNA in situ) PMID:16602821; 2 more
- Rcan2: (TS22, immunohistochemistry) PMID:21862448; (TS25, immunohistochemistry) PMID:21862448; 4 more
- Sfpq: (TS27, RNA in situ) PMID:16033648
- Jmjd6 (jumonji domain containing 6): (TS28, RNA in situ) PMID:16602821; (TS23, RNA in situ) PMID:16602821
- Fgfr3: (TS22, RNA in situ) PMID:14681479; (TS22, RNA in situ) PMID:16123981; 2 more
- Slc25a27: (TS23, RNA in situ) PMID:21267068
- Asb4: (TS22, RNA in situ) PMID:14681479
- Mrps18c: (TS28, knock-in reporter) PMID:24194600
- S1pr3: (TS23, RNA in situ) PMID:16602821; (TS28, RNA in situ) PMID:16602821
- Il6st: (TS28, knock-in reporter) PMID:24194600; (TS28, RT-PCR) PMID:17299136
- Tmem222: (TS28, knock-in reporter) PMID:24194600
- Fgf15: (TS22, RNA in situ) PMID:16123981; (TS22, RNA in situ) PMID:17953485; 1 more
- Ptprk: (TS23, RNA in situ) PMID:16602821; (TS28, RNA in situ) PMID:16602821; 1 more
- Ube2k: (TS22, RNA in situ) PMID:14681479
- Ppp1r16b: (TS23, RNA in situ) PMID:16602821; (TS28, RNA in situ) PMID:16602821
- Echs1: (TS22, RNA in situ) PMID:14681479
- Stard10 (StAR related lipid transfer domain containing 10): (TS28, knock-in reporter) PMID:24194600
- Rap2b (RAP2B, member of RAS oncogene family): (TS28, knock-in reporter) PMID:24194600
- Rorc: (TS21, RNA in situ) PMID:15618518
- Tecpr1: (TS22, RNA in situ) PMID:17953485
- Epb41l4b: (TS28, knock-in reporter) PMID:24194600
- Peg12: (TS23, RNA in situ) PMID:21267068
- Lats2: (TS28, knock-in reporter)
- Galnt1: (TS22, RNA in situ) PMID:14681479; (TS28, RNA in situ) PMID:16602821; 1 more
- Prss8: (TS28, RT-PCR) PMID:20152175
- Kif21a: (TS28, knock-in reporter) PMID:24194600

Identifier: EMAPA:17536
Parent terms: part of diencephalon
Child terms with annotated genes: hypothalamus mantle layer (408); hypothalamus marginal layer (3); hypothalamus ventricular layer (465); hypothalamic nucleus (192); hypothalamus lateral zone (43); hypothalamus medial zone (151); hypothalamus periventricular zone (135); hypothalamus vascular element (1); hypothalamus subventricular zone (4); preoptic area (129); hypothalamus periventricular region (9); mammillary area (86)
